Organism: Homo sapiens
Source: miEAA, miRWalk GO mature

microRNAs (10):
- hsa-miR-1227-3p
- hsa-miR-128-3p
- hsa-miR-148b-3p
- hsa-miR-181a-5p
- hsa-miR-32-5p
- hsa-miR-335-5p
- hsa-miR-671-3p
- hsa-miR-7-5p
- hsa-miR-92a-3p
- hsa-miR-98-5p

microRNA set: GO0005216 ion channel activity
